Organism: Mus musculus
Source: MSigDB 2026.2.Mm, Mammalian Phenotype Ontology

Members (1333):
1700016L21Rik, 2810408A11Rik, 4931422A03Rik, 9430015G10Rik, AA467197, Abcb1a, Abcc10, Abcc2, Abcc5, Abcc9, Abcg5, Abcg8, Abl1, Ablim3, Abtb2, Ackr3, Acoxl, Acp2, Acsl3, Acta2, Acvr2a, Ada, Adam28, Adamts16, Adap1,
Adgrb1, Adgre1, Adgrf5, Adgrg3, Adipor1, Adipor2, Adm, Adora2a, Adss2, Afdn, Aff1, Ager, Agk, Agtpbp1, Aicda, Aim2, Aire, Ajuba, Akap11, Akap13, Akap9, Aldh2, Aldoa, Alpl, Amelx,
Ampd1, Amt, Ang, Ankrd11, Ankrd60, Ano5, Ap1g1, Apbb1ip, Apc, Apex2, Apoe, Aqp11, Arb2a, Arhgap15, Arhgap17, Arhgap30, Arhgap45, Arhgdia, Arhgdib, Arhgef1, Arhgef4, Arhgef5, Arhgef6, Arid3a, Arid3c,
Arid4a, Arid5a, Arid5b, Arpc1b, Asah1, Asb2, Asb7, Asl, Aspscr1, Aste1, Asxl1, Atad2b, Atf2, Atf4, Atg16l2, Atl2, Atm, Atn1, Atp11c, Atp13a5, Atp2b1, Atp5if1, Atp5mg, Atp6v0d1, Aurka,
Avp, B2m, B3galt2, B3gnt5, B4galt3, B4galt4, Babam1, Bach2, Bad, Bag3, Bahd1, Batf, Batf3, Bckdha, Bcl10, Bcl11a, Bcl11b, Bcl2, Bcl2l1, Bcl2l11, Bcl3, Bcl6, Bcl6b, Bclaf1, Bdp1,
Bean1, Bhlhe40, Bhlhe41, Birc2, Birc3, Blnk, Bmal1, Bmf, Bmi1, Braf, Brd2, Brpf1, Bst1, Btf3, Btg1, Btk, Btnl1, Btnl6, C1ql3, C1ql4, C2cd3, C3, C3ar1, C5ar1, C5ar2,
C9orf72, Cab39, Cabp1, Cacnb4, Cacybp, Cadm1, Calcrl, Camk4, Capza1, Card11, Carm1, Carmil2, Casp3, Casp8, Cbfa2t3, Cbfb, Cbl, Cbs, Ccbe1, Ccdc166, Ccdc171, Ccdc198, Ccdc32, Ccdc88b, Ccdc92,
Ccl11, Ccl19, Ccl2, Ccl21a, Ccl25, Ccl27a, Ccl3, Ccl5, Ccnd3, Ccr1, Ccr10, Ccr2, Ccr3, Ccr4, Ccr5, Ccr6, Ccr7, Ccr9, Cd101, Cd177, Cd19, Cd1d1, Cd209b, Cd22, Cd247,
Cd24a, Cd27, Cd274, Cd28, Cd300a, Cd320, Cd34, Cd38, Cd3d, Cd3e, Cd3g, Cd4, Cd40, Cd40lg, Cd44, Cd47, Cd5, Cd59a, Cd5l, Cd6, Cd69, Cd70, Cd72, Cd74, Cd79a,
Cd79b, Cd81, Cd83, Cd84, Cd86, Cd8a, Cd8b1, Cdc7, Cdh17, Cdh23, Cdhr3, Cdk5rap2, Cdk6, Cdkn1a, Cds2, Cebpa, Cebpb, Cebpe, Cemip, Cerk, Cfap119, Cfhr1, Cftr, Chd2, Chd7,
Chi3l1, Chic1, Chmp4c, Chordc1, Chrna5, Chrna7, Chrnb2, Chst1, Chst3, Cib1, Cibar1, Ciita, Cimap2, Clcf1, Clcnkb, Cldn3, Clec4e, Clic5, Clk1, Clpp, Clta, Cmtm4, Cnn2, Cnot4, Cog6,
Col10a1, Col1a2, Col4a3, Col7a1, Commd9, Copa, Coro1a, Cpa3, Cpm, Cps1, Cr2, Crbn, Crebbp, Crip3, Crlf2, Csf1, Csf1r, Csf2rb, Csf3, Csf3r, Cst7, Cstb, Ctla4, Ctsd, Ctsl,
Cttnbp2, Cux1, Cx3cl1, Cx3cr1, Cxcl10, Cxcl12, Cxcl14, Cxcl15, Cxcl16, Cxcl5, Cxcl9, Cxcr2, Cxcr4, Cycs, Cyld, Cyp19a1, Cyp1a1, Cyp27b1, Cyrib, Cyth2, Cytip, D030056L22Rik, Dapp1, Dcaf15, Dck,
Dclre1c, Ddx52, Dele1, Dgkz, Diaph1, Dicer1, Dip2b, Dkc1, Dkk3, Dlgap2, Dlk1, Dll1, Dmp1, Dmtf1, Dnajc11, Dnal1, Dnmt3b, Dntt, Dock10, Dock11, Dock2, Dock8, Dok7, Dph6, Dpp4,
Dsg3, Dtnbp1, Dtx1, Duox2, Duoxa2, Dyrk1b, Dyrk2, E2f1, E2f4, Ebf1, Ebi3, Ecm1, Ecrg4, Ecsit, Eef1a2, Eftud2, Egfr, Elapor1, Elf4, Elk4, Elmo1, Elmod1, Eml3, Eomes, Ep300,
Epc1, Epdr1, Epg5, Eps15, Epsti1, Ercc6l2, Erg, Esr1, Esrra, Ets1, Ewsr1, F3, Fabp1, Fads1, Fam110b, Fam120c, Fam234b, Fam3d, Fam76b, Farp2, Farsa, Fas, Fasl, Fastk, Fbn1,
Fbxl19, Fbxo10, Fbxo36, Fbxo7, Fbxw26, Fbxw8, Fcer1a, Fcmr, Fcrl2, Fech, Fes, Fgd3, Fgf10, Fgf23, Fgfr3, Fgfr4, Fgl1, Fhip1b, Fhit, Fibcd1, Fli1, Flnb, Flt3, Flt3l, Fndc9,
Fnip1, Fos, Foxn1, Foxp1, Foxp3, Frmd3, Fstl1, Fubp1, Fus, Fyb1, Fyn, Fzd9, G6pc3, Gab2, Gab3, Gabarapl2, Gabpa, Gadd45a, Galnt1, Galnt3, Galr1, Galr2, Gata1, Gata3, Gba1,
Gcnt1, Gcnt2, Gda, Gdf5, Gdpd4, Gfi1, Gfi1b, Gigyf2, Gimap1, Gimap3, Gimap5, Gimap6, Git2, Gjd4, Glb1l2, Glra2, Gm20517, Gm26330, Gm36723, Gm5148, Gm5544, Gmds, Gnai2, Gnao1, Gnmt,
Gon4l, Got1, Gpatch2, Gpatch4, Gper1, Gpr15, Gpr15lg, Gpr18, Gpr183, Gpr55, Gpr68, Gpr83, Gpsm3, Grap2, Grk6, Grp, Grsf1, Gstz1, Gsx1, Gt(ROSA)26Sor, Gtf2a1l, Guk1, H2-Aa, H2-Ab1, H2-DMa,
H2-K1, H2-M3, H2-Q10, H2ax, Has1, Havcr2, Hax1, Hbs1l, Hcfc2, Hcls1, Hcn2, Hcst, Hdc, Hddc2, Hells, Hira, Hivep2, Hivep3, Hmbox1, Hmgb1, Hmgn5, Hmox1, Hmox2, Hnrnpd, Hnrnph1,
Hnrnpll, Hprt1, Hps5, Hpse, Hr, Hrh1, Hs1bp3, Hspa9, Hspb8, Htr3a, Htra2, Ibsp, Icos, Id1, Id2, Id3, Ido1, Ier3, Ifitm1, Ifnar1, Ifnar2, Ifnb1, Ifne, Ifng, Ifngr1,
Ighd, Ighg1, Ighg2c, Ighm, Igkc, Iglc1, Igll1, Ikbkb, Ikbkg, Ikzf1, Ikzf3, Il10ra, Il13, Il15, Il15ra, Il17a, Il17c, Il17f, Il17ra, Il17rb, Il18bp, Il1r1, Il1rl1, Il1rl2, Il2,
Il21, Il21r, Il22, Il23a, Il25, Il27, Il2ra, Il2rb, Il2rg, Il33, Il36g, Il4, Il4ra, Il5, Il5ra, Il6, Il6st, Il7, Il7r, Ing1, Inpp5d, Ipp, Iqce, Irag1, Irf1,
Irf2, Irf4, Irf5, Irf8, Isy1, Itch, Itfg2, Itga4, Itga6, Itgad, Itgae, Itgal, Itgam, Itgb2, Itgb3, Itgb7, Itk, Itpkb, Jag2, Jak1, Jak3, Jam3, Jchain, Kat6a, Kcne1,
Kcnj10, Kctd9, Kdelr1, Kera, Kif13b, Kif5c, Kiss1r, Kit, Kitl, Kl, Klf13, Klf16, Klhdc2, Klhdc7b, Klhl14, Klhl6, Klk8, Klrb1, Klrc1, Klrk1, Kmt2a, Kmt2d, Kmt2e, Kras, Krt1,
Krt34, Krtap8-1, Lair1, Lama2, Lancl2, Lat, Lbp, Lbr, Lck, Lcp2, Ldlrad4, Lep, Lepr, Lgals2, Lgals3, Lgals9, Lif, Lig4, Lmbr1l, Lmo2, Lmod3, Lrfn2, Lrp5, Lrrc3, Lrrc78,
Lrrc8a, Lrrk1, Lta, Ltb, Ltb4r1, Ltbp3, Ltbp4, Ltbr, Ltv1, Lum, Ly6a, Lyg1, Lyl1, Lyn, Lyst, Macroh2a1, Madcam1, Maea, Mag, Magix, Magt1, Malt1, Maml1, Man2b2, Map3k14,
Mapk3, Marchf1, Marchf6, Marchf8, Marchf9, Mavs, Mbd5, Mbip, Mc4r, Mcl1, Mcm4, Mcpt8, Mdk, Mdm2, Mdm4, Mecom, Med18, Mefv, Mertk, Mettl4, Mettl5, Mfap2, Mfap5, Mfng, Mfsd1,
Mfsd2b, Mgat2, Mgat4b, Mgat5b, Mgl2, Mgrn1, Micu1, Mif, Mir125a, Mir142, Mir146, Mir148a, Mir150, Mir155, Mir210, Mir338, Mitf, Mki67, Mkrn2, Mllt10, Mllt6, Mmgt2, Mmp19, Mmp2, Mmp25,
Morc3, Morrbid, Mospd2, Mpl, Mpnd, Mpzl2, Mras, Mrc1, Ms4a1, Ms4a4a, Ms4a7, Msantd3, Msh2, Msi2, Mslnl, Msn, Msx2, Mthfd1, Mtor, Mtss1, Mtx2, Mvk, Myb, Mybl1, Myc,
Myct1, Myd88, Myh1, Myo1g, Myo3b, Myo6, Myo9b, Mypn, Mysm1, Mzb1, Naa35, Nampt, Nbeal2, Nbn, Ncaph2, Ncf2, Nckap1l, Ncr1, Ndst2, Ndst3, Nedd4, Nedd9, Nek8, Neurl2, Neurl4,
Nfatc1, Nfatc2ip, Nfe2l2, Nfil3, Nfkb1, Nfkb2, Nfkbia, Nfkbib, Nfkbid, Nhej1, Niban3, Nipal3, Nipsnap3b, Nkg7, Nkx2-3, Nlk, Nlrc5, Nlrp12, Nlrp1a, Nlrp3, Nos2, Nos3, Notch1, Notch2, Notch3,
Npas2, Npc2, Npffr2, Npy1r, Npy2r, Nr1d1, Nr3c1, Nr4a1, Nras, Nrbp1, Nrxn1, Nsl1, Nsun5, Nub1, Nudcd3, Nudt15, Nup210, Nup98, Ociad1, Ogn, Opn3, P2rx5, Pank3, Pard3, Parg,
Parl, Parp1, Parp14, Parvb, Patz1, Pax1, Pax5, Paxx, Pbx1, Pbx4, Pcbp3, Pcdh7, Pcdhb13, Pcgf2, Pclaf, Pcsk1, Pcsk9, Pdcd1, Pdcd1lg2, Pdia6, Pdpr, Pebp1, Pepd, Pfdn1, Pfkfb2,
Pgf, Pgm3, Phactr1, Phf20, Phf20l1, Phf8, Phyh, Pik3ap1, Pik3c2a, Pik3cd, Pik3cg, Pik3r1, Pik3r6, Pip4k2c, Pitpnm1, Pitx3, Pkhd1l1, Pkn1, Pknox1, Pla1a, Pla2g10, Pla2g2d, Pla2g6, Plaat1, Plac9,
Plcd1, Plce1, Plcg2, Plcl2, Pld4, Plekhg2, Plekho2, Plpp6, Plscr1, Pmepa1, Pml, Pnma8b, Pnp, Pold4, Pole3, Pole4, Polg, Polm, Pou1f1, Pou2af1, Pou2af3, Pou2f2, Ppbp, Ppic, Ppm1d,
Ppm1m, Ppp1r18, Ppp3cb, Prdm1, Prdm11, Prf1, Prkab1, Prkcb, Prkcd, Prkce, Prkch, Prkcq, Prkcz, Prkdc, Prps1, Prr30, Prr7, Prss27, Prss50, Prss53, Prss54, Prss56, Prss57, Psmb10, Psmb11,
Psmb9, Psme3, Ptch2, Ptcra, Ptdss1, Ptgs2os, Pth, Pthlh, Ptn, Ptpn2, Ptpn22, Ptpn6, Ptprc, Pycard, Pycr2, Qpctl, Rab13, Rab19, Rab27a, Rabggta, Rabl3, Rac2, Rad50, Rag1, Rag2,
Rap1gap, Rap1gds1, Rarres2, Rasa3, Rasal3, Rasgrp1, Rasgrp3, Rassf2, Rassf5, Rbm7, Rcsd1, Rel, Rela, Relb, Rexo2, Rft1, Rfx5, Rgs1, Rgs10, Rgs13, Rgs4, Rgs5, Rhof, Rhoh, Ric1,
Rigi, Riox2, Ripk1, Rnase2a, Rnf10, Rnf168, Rnf216, Rnf8, Rorc, Rpe65, Rpl22, Rpl27a, Rps12, Rps9, Rragc, Rras, Rras2, Rtp3, Runx1, Runx2, Ruvbl2, Rwdd1, Rwdd2a, Rxfp4, S1pr1,
S1pr5, Samd3, Samd9l, Sap130, Sash3, Satb1, Saxo1, Sbf1, Sbk1, Scarb2, Scmh1, Sdc4, Sdhb, Sec63, Sele, Selenow, Sell, Selp, Sema4d, Sema4f, Sema5b, Serf1, Serpina3g, Serpina3i, Serpinb1a,
Serpinb2, Serpini2, Sesn1, Setd1a, Setx, Sfn, Sfrp1, Sfxn4, Sgpl1, Sgsm1, Sh2b3, Sh2d1a, Sh2d3c, Sh3bp2, Sharpin, Shcbp1, Shisa6, Siglec1, Siglecg, Siglech, Sik3, Sin3b, Sirpa, Sirt1, Sirt6,
Sit1, Six1, Skint2, Sla2, Slc11a1, Slc13a3, Slc17a1, Slc19a1, Slc1a5, Slc23a4, Slc25a42, Slc33a1, Slc37a4, Slc39a3, Slc48a1, Slc4a4, Slc7a7, Slfn2, Slu7, Slx4, Smad3, Smarcal1, Smarcb1, Smarcc2, Smc5,
Smoc1, Snai2, Snd1, Snrnp40, Snx10, Snx15, Socs1, Socs4, Son, Sorbs1, Sostdc1, Sox13, Sox21, Sox4, Sox8, Sp3, Sparc, Spata2, Spata24, Spi1, Spink14, Spink6, Spns2, Spp1, Sppl2a,
Spred1, Sqstm1, Srfbp1, Srgn, Ssbp2, St14, St3gal4, St6gal1, St8sia1, Stat1, Stat2, Stat3, Stat5a, Stat5b, Stat6, Stim1, Sting1, Stk10, Stk17b, Stk26, Stk4, Stra6l, Stx11, Stx7, Suco,
Sun1, Susd6, Syk, Synj1, Synpo2, Sytl1, Tacc3, Tagln2, Tal1, Tap1, Tap2, Tapbp, Tarm1, Tbc1d4, Tbk1, Tbx21, Tcaim, Tcea2, Tcf12, Tcf3, Tcf7, Tcirg1, Tdp2, Teddm1a, Tent5a,
Tespa1, Tet1, Tet2, Tex2, Tex29, Tg, Tgfb1, Thbs1, Thbs4, Themis, Thop1, Thra, Ticam1, Tifab, Timd6, Tle4, Tlr4, Tlr5, Tlr7, Tlr8, Tm7sf2, Tmc6, Tmc8, Tmem115, Tmem121b,
Tmem126a, Tmem127, Tmem150b, Tmem268, Tmem64, Tmprss6, Tmub2, Tnf, Tnfrsf11a, Tnfrsf13c, Tnfrsf17, Tnfrsf1a, Tnfrsf1b, Tnfrsf9, Tnfsf11, Tnfsf13b, Tnfsf15, Tnip1, Tor3a, Tox, Tox2, Tpp2, Traf2, Traf3, Traf3ip3,
Traf6, Traj18, Traj33, Trap1, Trappc9, Trbv14, Trdmt1, Trem1, Trem2, Trex1, Trgc1, Trib1, Trib2, Trim39, Trim56, Trmt2a, Trp53, Trp53bp1, Tsc22d2, Tsc22d3, Tshr, Tspan9, Tssk5, Tti1, Tti2,
Tubal3, Tusc2, Twsg1, Txnip, Tyk2, Tyrobp, Ubd, Ube2b, Ube2j2, Ube3c, Ubxn11, Uevld, Ugcg, Unc93b1, Upf3b, Urah, Usp12, Usp17lc, Usp18, Usp32, Usp45, Usp5, Usp54, Vav1, Vav2,
Vdr, Vegfa, Vkorc1l1, Vpreb1a, Vps13a, Vps13b, Vps33a, Wac, Was, Wbp1l, Wdr37, Wdr59, Wfdc2, Whrn, Wipf1, Wnt1, Wnt4, Wrnip1, Wwox, Xbp1, Xcl1, Xrcc5, Xrcc6, Ykt6, Yod1,
Zap70, Zbtb1, Zbtb16, Zbtb21, Zbtb7a, Zbtb7b, Zc3h12c, Zc3h12d, Zc3h7b, Zdbf2, Zdhhc13, Zdhhc2, Zeb1, Zfand2b, Zfand3, Zfp207, Zfp260, Zfp335, Zfp36, Zfp36l2, Zfp474, Zfp574, Zfp593, Zfp595, Zfp605,
Zfp683, Zfp771, Zftraf1, Zfyve16, Zranb1, Zrsr2, Zscan10, Zswim1

Gene list: MP_DECREASED_LEUKOCYTE_CELL_NUMBER
reduction in the number of nucleated cells of the myeloid or lymphoid lineages, found in blood or other tissue
Exact source: MP:0000221
